Compound: PMID28350212-Compound-22
Species: Homo sapiens
Database: Probes & Drugs

Targets (6):
- PSEN1 (presenilin 1): biochemical pActivity 8.1; cellular pActivity 7.82
- NCSTN (nicastrin): biochemical pActivity 8.1; cellular pActivity 7.82
- APH1B (aph-1B gamma-secretase subunit): biochemical pActivity 8.1; cellular pActivity 7.82
- PSEN2 (presenilin 2): biochemical pActivity 8.1; cellular pActivity 7.82
- PSENEN (presenilin enhancer, gamma-secretase subunit): biochemical pActivity 8.1; cellular pActivity 7.82
- APH1A (aph-1A gamma-secretase subunit): biochemical pActivity 8.1; cellular pActivity 7.82
